# PMC8037268 F17

Organism: Homo sapiens
Source: Enrichr library PFOCR Pathways 2023
Set type: genes read from a pathway figure of a published paper
Resource: https://pfocr.wikipathways.org/

Genes (15):
INSR, MTOR, APC, PLP2, SDC1, AXL, REL, RICTOR, EGFR, HBEGF, FOXO1, DEPTOR, EIF4E, PDK1, MYC

Study: PMC8037268
